microRNA set: UCUGAGG
Species: Homo sapiens
Database: miEAA, miRBase Seed family mature

microRNAs (1):
- hsa-miR-12119
